Organism: Homo sapiens
Source: Harmonizome dataset GeneSigDB Published Gene Signatures
Set type: PubMedID
Association: gene-PubMedID associations by PubMedID of publication reporting gene signature
Measurement: association by data aggregation

Genes (170):
FABP3, CLDN4, STAG3, RFX2, REC8, SOCS3, ALS2CL, APOE, TMEM64, MANBA, CNKSR1, KLF4, LRRC34, CLTB, HEXB, MYOF, CEACAM1, GJB3, IFI30, TFCP2L1, TEKT1, AASS, PMEL, PURA, EPHX1,
NRSN1, DDX43, SIGIRR, KLF9, TFAP2C, PLET1, AMPD3, TJP3, DNAJC6, KLF2, LNX1, BCL3, CHRNA9, FBXO6, ZFP42, STAT4, COBL, CDYL2, LRRIQ4, MPZL2, MYOM2, MRAS, TCF24, ACOT9, RSL24D1,
ZNF296, PRDM14, GOT1L1, COXFA4L2, LLGL2, KIT, COMMD1, PPM1J, OOEP, PLA1A, HMCES, LY6G6E, FBXO15, PTRH1, TRIM63, LRRC31, SLC29A1, MTCH2, PRELID2, ARHGAP8, CEP55, WFDC2, MREG, PHTF2, CHMP4C,
EFCAB10, CD55, VWF, CABP1, NANOG, EPHX2, ACBD4, CRIPTO, APOBEC1, TRIML1, PDCL2, STARD8, ESRRB, ALDH1B1, NR0B1, CDS1, FN1, FZD5, JAM2, MAPK13, SMC1B, MITF, NDRG1, DSG2, BDH2,
SLCO4C1, C9orf152, PFKP, SPINK1, KAT6B, ITPR3, NPHS1, DPYS, LGALS9, PIM3, DMTN, SUSD2, ATP1B1, ASRGL1, HOOK2, MEP1B, ALDOC, TIMP1, MOV10, UPP1, SPP1, PSTPIP2, TIGAR, ANLN, MAP7,
CRYBG2, SOX15, LRRC2, AIRE, GNA14, PLA2G5, RBPJ, PDK4, MYL11, ACAP1, TCL1A, LDB3, STAT3, ILDR1, KLF5, TBX3, PEAK1, HCK, ST8SIA1, AVPI1, CRB3, PVT1, CD9, GJB5, ADGRE5,
LAPTM5, TMPRSS13, ICAM1, PPFIBP2, JAK3, RMND5B, SH3D19, SLC25A36, RNF39, A4GALT, HTRA1, ANO9, KLK1, PRDM1, GGTA1P, C1orf210, TEAD4, LGALS3, RBM44, PADI2

Gene list: 19621087-Table1a
Study: PMID:19621087
Link: http://genesigdb.org/genesigdb/signaturedetail.jsp?signatureId=19621087-Table1a
